GO term: free fatty acid 2-hydroxylase activity
Species: Sus scrofa
Database: Gene Ontology annotations
Description: Catalysis of the reaction: a 1,2-saturated fatty acid + 2 Fe(II)-[cytochrome b5] + 2 H+ + O2 = a (R)-2-hydroxy fatty acid + 2 Fe(III)-[cytochrome b5] + H2O. Note that the substrate is a free fatty acid, not a fatty acyl chain within a sphingolipid.
Identifier: GO:0120520
Parent terms: is a fatty acid 2-hydroxylase activity
Aspect: molecular function
Evidence codes: IEA electronic annotation

Genes annotated directly (1):
- FA2H (fatty acid 2-hydroxylase): enables, IEA
